MAPK6
Homo sapiens, Harmonizome dataset KEA Substrates of Kinases

mitogen-activated protein kinase 6. The protein encoded by this gene is a member of the Ser/Thr protein kinase family, and is most closely related to mitogen-activated protein kinases (MAP kinases). MAP kinases also known as extracellular signal-regulated kinases (ERKs), are activated through protein phosphorylation cascades and act as integration points for multiple biochemical signals. This kinase is localized in the nucleus, and has been reported to be activated in fibroblasts upon treatment with serum or phorbol esters. [provided by RefSeq, Jul 2008] (NCBI Entrez Gene Database, 5597)

Link: http://www.ncbi.nlm.nih.gov/gene/5597
Set type: kinase
Association: substrate-kinase associations from low-throughput or high-throughput phosphoproteomics data
Measurement: association by data aggregation

Genes (4):
- NCOA3 (nuclear receptor coactivator 3)
- MAPK6 (mitogen-activated protein kinase 6)
- PRKCB (protein kinase C beta)
- IER3 (immediate early response 3)
